decreased cranial neural crest cell proliferation
Mus musculus, Mouse Genome Informatics, Mammalian Phenotype annotations of single-gene genotypes

reduced ability of the cranial neural crest cells (NCCs) to undergo rapid expansion by cell division

Identifier: MP:0012760
Synonyms: decreased cranial NCC proliferation; reduced cranial NCC proliferation; reduced cranial neural crest cell proliferation
Parent terms: is a decreased neural crest cell proliferation; is a abnormal cranial neural crest cell proliferation

Genes whose perturbation gives this phenotype (1):
- Tcof1 (treacle ribosome biogenesis factor 1): Tcof1<tm1Mjd>/Tcof1<+> PMID:16938878
